GO term: GGG codon-amino acid adaptor activity
Species: Nakaseomyces glabratus CBS 138
Database: Gene Ontology annotations
Description: A triplet codon-amino acid adaptor activity that recognizes a GGG codon.
Identifier: GO:0033464
Parent terms: is a triplet codon-amino acid adaptor activity
Aspect: molecular function
Evidence codes: ISM sequence model

Genes annotated directly (1):
- tG(CCC)1 (tRNA-Gly): enables, ISM PMID:9023104
